Term: ICD10:C960
Species: Homo sapiens
Database: DISEASES (Jensen lab), knowledge channel; confidence from 1 to 5

Genes annotated directly (3):
- MAP2K1 (mitogen-activated protein kinase kinase 1): confidence 5, MedlinePlus
- BRAF (B-Raf proto-oncogene, serine/threonine kinase): confidence 5, MedlinePlus
- MAP3K1 (mitogen-activated protein kinase kinase kinase 1): confidence 5, MedlinePlus
